positive regulation of AMPA receptor activity (GO:2000969)
Rattus norvegicus, miEAA, GO Annotations indirect mature

microRNAs (2):
rno-miR-290 rno-miR-30e-5p
